Set: Osteonecrosis
Species: Homo sapiens
Database: Enrichr library Rare Diseases AutoRIF ARCHS4 Predictions
Set type: genes associated with a disease
Resource: https://amp.pharm.mssm.edu/geneshot/

Genes (200):
HMOX1, CD14, MAPKAPK2, MMP14, MAP2K3, CD40, OSCAR, C3AR1, AMPD3, PTX3, TRIM25, PFKFB3, TPP1, FURIN, CXCL16, HELZ2, ZC3H12A, BCL3, RIPK1, TLN1, SOCS3, CTSD, C1QC, ACSL1, FCGRT,
TMEM127, ARHGEF11, GAA, ADORA2A, FLVCR2, ZDHHC5, EMILIN2, LAMP1, CD274, MMP9, INSIG1, DRAM1, SRC, NPC2, LRP10, CCR5, TICAM1, CEBPB, FOSL2, ARAP1, TNFAIP2, ARHGAP31, SLC2A6, IL1RN, MMP19,
VASP, IL13RA1, CD81, SNX9, FTH1, CCRL2, STK40, CH507-9B2.1, CTSB, IFI30, TNFRSF1B, TBC1D2B, SIRPA, EHD1, RELB, C1QA, RNASE1, CHPF2, MVP, DOT1L, CHMP4B, ARHGEF2, WDR1, DHX58, PIK3R5,
STAB1, NFKB1, SOD2, FTL, LHFPL2, ACP2, ENG, PLD3, UNC93B1, CSF1R, SPHK1, TNIP1, METRNL, RAPGEF1, FAM20C, CDKN1A, GPR84, CTSL, MOB3C, ABCC1, CTSZ, LGMN, TNS3, PPARD, RAB7B,
GM2A, PLEKHO1, PPIF, CREG1, CTSA, SPSB1, RAB35, RAB5C, NPL, PXDC1, H6PD, PLEKHO2, MAN2B1, NINJ1, RRBP1, RNF19B, MGAT1, CAPZB, PTPN1, TMEM51, IL27, ZYX, NAGLU, TOM1, TYMP,
TPCN1, CD68, TRAF1, OSGIN1, ATP13A3, TCIRG1, NR1H3, PSAP, OGFR, MOGS, NECTIN2, PPP1R12C, VSIG4, SLC15A3, NFKBIE, ELL, WDR81, CYP27A1, SBNO2, SIGLEC1, GRINA, PIM3, TMBIM1, LILRB4, PPP1R18,
NIPAL4, CMKLR1, CXCL3, NFKB2, PDCD1LG2, SQOR, IFNGR2, CLCN7, SLCO2B1, ARHGEF10L, IRAK2, ISY1-RAB43, LRP1, PI4K2A, PLXND1, LILRB5, MYO9B, GNAI2, SQSTM1, CLCF1, SIGLEC9, TNFRSF1A, PLAUR, SLC16A3, GRN,
PTGS2, TSPAN4, LILRB2, CD163, SEC61A1, SLAMF7, PNPLA6, SDF4, HEXB, TRIP10, MSC, TFE3, FOLR2, ICAM1, ABCD1, NUCB1, PLEKHM2, GNS, IER3, LACTB, GRAMD1A, PILRA, RAB20, CAPG, SLC43A2
